microRNA set: KIAA1551
Species: Homo sapiens
Database: miEAA, miRTarBase mature

microRNAs (161):
hsa-miR-3919, hsa-miR-6787-5p, hsa-miR-149-3p, hsa-miR-3664-3p, hsa-miR-106b-5p, hsa-miR-27b-3p, hsa-miR-548am-3p, hsa-miR-6823-3p, hsa-miR-5589-5p, hsa-miR-4486, hsa-miR-339-5p, hsa-miR-4695-5p, hsa-miR-5699-3p, hsa-miR-520h, hsa-miR-6840-3p, hsa-miR-532-3p, hsa-miR-7106-5p, hsa-miR-764, hsa-miR-1260b, hsa-miR-6785-5p, hsa-miR-1268b, hsa-miR-548j-3p, hsa-miR-658, hsa-miR-4731-5p, hsa-miR-30b-3p,
hsa-miR-6778-3p, hsa-miR-4728-5p, hsa-miR-619-5p, hsa-miR-4438, hsa-miR-4725-5p, hsa-miR-3192-5p, hsa-miR-4662b, hsa-miR-1827, hsa-miR-500b-3p, hsa-miR-6883-5p, hsa-miR-3199, hsa-miR-520e-3p, hsa-miR-6499-3p, hsa-miR-520d-3p, hsa-miR-93-5p, hsa-miR-6808-5p, hsa-miR-365b-5p, hsa-miR-4740-3p, hsa-miR-3170, hsa-miR-4266, hsa-miR-1323, hsa-miR-585-3p, hsa-miR-23a-3p, hsa-miR-520a-3p, hsa-miR-665,
hsa-miR-25-5p, hsa-miR-6855-5p, hsa-miR-6721-5p, hsa-miR-4421, hsa-miR-548ah-3p, hsa-miR-1227-3p, hsa-miR-6499-5p, hsa-miR-550b-2-5p, hsa-miR-302c-3p, hsa-miR-10b-5p, hsa-miR-6516-5p, hsa-miR-6779-5p, hsa-miR-20a-5p, hsa-miR-1268a, hsa-miR-21-5p, hsa-miR-1910-3p, hsa-miR-186-3p, hsa-miR-6807-5p, hsa-miR-610, hsa-miR-552-3p, hsa-miR-193b-5p, hsa-miR-759, hsa-miR-548aq-3p, hsa-miR-27a-3p, hsa-miR-4258,
hsa-miR-510-5p, hsa-miR-4779, hsa-miR-181b-5p, hsa-miR-8052, hsa-miR-1247-3p, hsa-miR-302d-3p, hsa-miR-302b-3p, hsa-miR-4252, hsa-miR-373-3p, hsa-miR-6720-3p, hsa-miR-6872-3p, hsa-miR-20b-5p, hsa-miR-155-3p, hsa-miR-4647, hsa-miR-650, hsa-miR-335-5p, hsa-miR-520b-3p, hsa-miR-6893-5p, hsa-miR-3689a-3p, hsa-miR-6832-3p, hsa-miR-516b-3p, hsa-miR-4767, hsa-miR-7155-5p, hsa-miR-150-5p, hsa-miR-4257,
hsa-miR-6780a-5p, hsa-miR-1908-5p, hsa-miR-6799-5p, hsa-miR-663a, hsa-miR-940, hsa-miR-181a-5p, hsa-miR-3689c, hsa-miR-1207-5p, hsa-miR-302e, hsa-miR-519d-3p, hsa-miR-302a-3p, hsa-miR-106a-3p, hsa-miR-548aj-3p, hsa-miR-1260a, hsa-miR-3689b-3p, hsa-miR-365a-5p, hsa-miR-4714-5p, hsa-miR-548o-3p, hsa-miR-514a-5p, hsa-miR-7977, hsa-miR-455-3p, hsa-miR-3612, hsa-miR-7162-5p, hsa-miR-520g-3p, hsa-miR-6511a-5p,
hsa-miR-4763-3p, hsa-miR-181c-5p, hsa-miR-4522, hsa-miR-1224-3p, hsa-miR-4426, hsa-miR-5586-3p, hsa-miR-10a-5p, hsa-miR-661, hsa-miR-7109-3p, hsa-miR-627-3p, hsa-miR-3685, hsa-miR-1273h-5p, hsa-miR-512-3p, hsa-miR-548ae-3p, hsa-miR-518c-5p, hsa-miR-516a-3p, hsa-miR-2467-3p, hsa-miR-7151-3p, hsa-miR-181d-5p, hsa-miR-106a-5p, hsa-miR-2114-3p, hsa-miR-4684-3p, hsa-miR-6889-3p, hsa-miR-4293, hsa-miR-6504-3p,
hsa-miR-548x-3p, hsa-miR-5011-3p, hsa-miR-383-3p, hsa-miR-520c-3p, hsa-miR-372-3p, hsa-miR-1909-3p, hsa-miR-6722-3p, hsa-miR-5690, hsa-miR-3145-5p, hsa-miR-17-5p, hsa-miR-526b-3p
